Organism: Homo sapiens
Source: Harmonizome dataset HMDB Metabolites of Enzymes
Set type: metabolite
Association: protein-metabolite associations by manual literature curation
Measurement: association by literature curation

Genes (34):
CPT1A LIPA APOA1 PNLIPRP1 CPT2 CES1 DGAT2 APOA5 MOGAT1 MOGAT3 SLC27A1 MOGAT2 LIPC APOC3 PNLIP DGAT1 P4HB CD36 MGLL CPT1B PNPLA3 APOE CETP APOB MTTP
PNLIPRP2 PNPLA4 APOA4 LIPG PLB1 LPL LIPF CEL LIPE

Gene set: TG(24:0/14:1(9Z)/18:4(6Z,9Z,12Z,15Z))
Link: http://www.hmdb.ca/metabolites/HMDB47191
